Organism: Rattus norvegicus
Source: Gene Ontology annotations
Aspect: molecular function
Evidence codes: IDA direct assay

Genes annotated directly (1):
- Dpys (dihydropyrimidinase): enables, IDA PMID:8307005

GO term: thymine binding
Binding to thymine.
Identifier: GO:0002059
Parent terms: is a pyrimidine nucleobase binding
